KRT10 (Homo sapiens): relations recorded in MSigDB transcription factor motif sets

KRT10 has its expression controlled by NR3C1; POU6F1; TEF.